# Kinome_1089

Organism: Homo sapiens
Source: DSigDB
Evidence: kinase inhibitor profiling, Roche panel

Targets (3):
- CDC7 (cell division cycle 7): Ki 0.794328 nM
- DAPK3 (death associated protein kinase 3): Ki 12.5893 nM
- GSK3A (glycogen synthase kinase 3 alpha): Ki 6.30957 nM
